Organism: Mus musculus
Source: Enrichr library MGI Mammalian Phenotype Level 4 2024
Set type: genes associated with a phenotype
Resource: http://www.informatics.jax.org/

Genes (11):
- Mt3 (metallothionein 3)
- Slc26a1 (solute carrier family 26 (sulfate transporter), member 1)
- Slc12a1 (solute carrier family 12, member 1)
- Atp7b (ATPase, copper transporting, beta polypeptide)
- Ap3d1 (adaptor-related protein complex 3, delta 1 subunit)
- Scg5 (secretogranin V)
- Slc13a4 (solute carrier family 13 (sodium/sulfate symporters), member 4)
- Ethe1 (ethylmalonic encephalopathy 1)
- Slc20a2 (solute carrier family 20, member 2)
- Dsel (dermatan sulfate epimerase-like)
- Enpp1 (ectonucleotide pyrophosphatase/phosphodiesterase 1)

Gene list: Abnormal Mineral Level MP:0000192
